Weaver syndrome
Homo sapiens, GenCC gene-disease validity submissions

Identifier: MONDO:0010193

Genes (2):
- EZH2 (enhancer of zeste 2 polycomb repressive complex 2 subunit): definitive (autosomal dominant, ClinGen) PMID:15225548 PMID:22177091; strong (autosomal dominant, Labcorp Genetics (formerly Invitae)) PMID:11390661 PMID:12496962; supportive (autosomal dominant, Orphanet) PMID:22177091 PMID:23865096; definitive (autosomal dominant, G2P) PMID:24214728 PMID:26694085; 1 more
- SUZ12 (SUZ12 polycomb repressive complex 2 subunit): supportive (autosomal dominant, Orphanet) PMID:28229514
